GO term: dopamine neurotransmitter receptor activity, coupled via Gs
Species: Sus scrofa
Database: Gene Ontology annotations
Description: Combining with the neurotransmitter dopamine and activating adenylate cyclase via coupling to Gs to initiate a change in cell activity.
Identifier: GO:0001588
Parent terms: is a dopamine neurotransmitter receptor activity
Aspect: molecular function
Evidence codes: IBA biological aspect of ancestor; IEA electronic annotation

Genes annotated directly (2):
- DRD5 (dopamine receptor D5): enables, IBA; IEA
- DRD1 (dopamine receptor D1): enables, IEA; IBA
